# transcription regulator activator activity

Organism: Mus musculus
Source: Gene Ontology annotations
Aspect: molecular function
Evidence codes: IDA direct assay; IEA electronic annotation; IMP mutant phenotype; ISO sequence orthology; ISS sequence or structural similarity

A molecular function regulator that increases the activity of a transcription regulator via direct binding and/or post-translational modification.

Genes annotated directly (12):
- Bicra (BRD4 interacting chromatin remodeling complex associated protein): enables, IEA; ISO
- Ddit3 (DNA-damage inducible transcript 3): enables, IDA (has input Jund) PMID:10523647
- Elk1 (ETS transcription factor ELK1): enables, IMP PMID:7738173
- Hif1a (hypoxia inducible factor 1, alpha subunit): enables, IEA; ISO
- Jmjd6 (jumonji domain containing 6): enables, ISS; IEA; ISO
- Mbtps2 (membrane-bound transcription factor peptidase, site 2): enables, ISO
- Notch1 (notch 1): enables, IDA PMID:18299578
- Nsd3 (nuclear receptor binding SET domain protein 3): enables, ISO
- Parp1 (poly (ADP-ribose) polymerase family, member 1): enables, ISO
- Sav1 (salvador family WW domain containing 1): enables, ISO; IEA
- Stk3 (serine/threonine kinase 3): enables, ISO; IEA
- Zfp143 (zinc finger protein 143): enables, IDA PMID:39708803; IDA PMID:39708805

Identifier: GO:0140537
Parent terms: is a molecular function activator activity
